microRNA set: GO0005791 rough endoplasmic reticulum
Species: Mus musculus
Database: miEAA, miRWalk GO mature

microRNAs (25):
mmu-miR-181a-5p mmu-let-7b-5p mmu-miR-34b-5p mmu-miR-7b-5p mmu-miR-758-3p mmu-miR-92a-3p mmu-miR-324-3p mmu-miR-9-5p mmu-miR-425-5p mmu-miR-136-5p mmu-miR-297a-5p mmu-miR-301b-3p mmu-miR-30e-5p mmu-miR-362-5p mmu-miR-340-5p mmu-miR-223-3p mmu-miR-26a-5p mmu-miR-15a-5p mmu-miR-1a-3p mmu-miR-124-3p mmu-miR-19b-3p mmu-miR-24-3p mmu-miR-203-3p mmu-miR-149-5p mmu-miR-17-5p
